Organism: Drosophila melanogaster
Source: FlyBase phenotype annotations (phenotypic class, or the anatomical structure affected)

Genes whose perturbation gives this phenotype (2):
- ab (abrupt): ab<G5> PMID:7498790; ab<clu3> PMID:7498790; ab<clu2> PMID:7498790; 2 more
- Tig (Tiggrin): Tig<x> PMID:9521906

Phenotype: muscle cell of abdominal 6 lateral oblique muscle 1
Any muscle cell (FBbt:00005074) that is part of some abdominal 6 lateral oblique muscle 1 (FBbt:00058686).
Identifier: FBbt:00000880
Synonyms: A6 LO1 cell
Parent terms: is a muscle cell of A1-7 lateral oblique muscle 1; is a abdominal 6 oblique muscle cell; part of abdominal 6 lateral oblique muscle 1
